Organism: Mus musculus
Source: MSigDB 2026.2.Mm, Mammalian Phenotype Ontology

Members (579):
1700016L21Rik, 5730403I07Rik, Ackr4, Adcyap1, Adgre1, Agk, Agtpbp1, Ahnak, Aire, Appl1, Arhgef1, Arhgef5, Arhgef6, Arl4d, Atf3, Atm, B2m, B3gnt2, Bad, Batf3, Bbc3, Bcat1, Bcl10, Bcl11b, Bcl2,
Bcl2l1, Bcl2l11, Bcl3, Bcl6, Bcl6b, Bclaf1, Bhlhe40, Bhlhe41, Birc2, Birc3, Birc6, Bmf, Braf, Btla, Btn2a2, C3ar1, Cacnb3, Cacnb4, Cadm1, Card11, Carmil2, Casp9, Cbl, Cblb, Cbx5,
Ccdc86, Ccdc88b, Ccl1, Ccl2, Ccl5, Ccnd3, Ccr2, Ccr5, Ccr6, Ccr7, Ccrl2, Cd151, Cd1d1, Cd209a, Cd22, Cd226, Cd247, Cd27, Cd274, Cd276, Cd28, Cd2ap, Cd302, Cd38, Cd3e,
Cd3g, Cd4, Cd40lg, Cd44, Cd48, Cd5, Cd59a, Cd69, Cd7, Cd70, Cd74, Cd80, Cd81, Cd83, Cd84, Cd86, Cd8a, Cd8b1, Cdk6, Cdkn1a, Cdkn1b, Cdkn2c, Cebpb, Chi3l1, Chrm1,
Chst3, Ciita, Cimap2, Cish, Clec1a, Clec4d, Clnk, Clpp, Cmah, Colgalt2, Copa, Copg1, Cops6, Coro1a, Crh, Crlf2, Crtam, Ctla4, Ctsc, Ctss, Cxcl10, Cxcr2, Cyp11a1, Cyrib, Dbnl,
Dck, Dclre1c, Def6, Dennd1b, Dgkz, Dhx58, Diaph1, Dmtf1, Dnmt3b, Dock8, Dok1, Dtx1, Dusp10, Dusp14, Dusp22, Dusp4, Dusp5, E2f1, E2f2, Ebag9, Ebi3, Ecm1, Efs, Eif2ak2, Elf4,
Ephb6, Erap1, Ets1, Exph5, Faim, Fas, Fasl, Fcer1g, Fcmr, Fgl2, Flt3l, Foxn1, Foxo3, Foxp3, Fyb1, Fyn, G6pc2, Gadd45a, Gadd45b, Gadd45g, Gfi1, Gimap4, Gimap5, Gkn2, Gnai2,
Gnai3, Gpr132, Gpr15, Gpr174, Gpr84, Gramd4, Grap, Grk6, Gt(ROSA)26Sor, Gzma, Gzmb, H2-Ab1, H2-D1, H2-DMa, H2-M3, H2-T23, Havcr1, Havcr2, Hcls1, Hcst, Hnrnpll, Hr, Hrh1, Hsh2d, Ica1,
Icam1, Icos, Icosl, Id3, Ido2, Ier3, Ifih1, Ifit1, Ifnar1, Ifnar2, Ifnb1, Ifng, Ifngr1, Ifngr2, Igha, Ighm, Ikbkb, Ikzf1, Ikzf3, Ikzf4, Il10, Il12a, Il12b, Il12rb2, Il13,
Il13ra1, Il15, Il15ra, Il16, Il17a, Il17f, Il18, Il18r1, Il1r1, Il1r2, Il1rl1, Il2, Il20rb, Il21, Il21r, Il23a, Il23r, Il27ra, Il2ra, Il2rb, Il2rg, Il31ra, Il33, Il4, Il4ra,
Il6, Il6ra, Il6st, Il7r, Il9r, Immp2l, Impdh1, Ing1, Inpp5d, Irak3, Irf1, Irf4, Irf5, Irf7, Irf8, Itga4, Itga6, Itgad, Itgal, Itgam, Itgax, Itgb2, Itk, Itpkb, Jak3,
Jph4, Jund, Kcnn4, Klf13, Ksr1, Lag3, Laptm5, Lat, Lat2, Lax1, Lbr, Lck, Lcn2, Lcp2, Lect2, Lep, Lepr, Lif, Lig4, Lmbr1l, Lrfn2, Lrrc8a, Ly6a, Ly75, Ly9,
Lyst, Malt1, Map2k3, Map2k6, Map3k14, Map3k2, Map3k4, Map3k8, Map4k1, Map4k3, Mapk14, Mapk3, Mapk8, Mapk9, Marchf7, Mbd2, Mbp, Mbtps1, Mcl1, Mcph1, Mdm2, Mdm4, Mertk, Mgat5, Mir125a,
Mir146, Mir155, Mmp19, Mmp3, Mmp9, Mog, Mospd2, Mpz, Mta2, Mtor, Mxi1, Myc, Myd88, Myo1g, Nckap1l, Ncoa3, Ndfip1, Nedd4, Nedd9, Nfat5, Nfatc1, Nfatc2, Nfatc2ip, Nfkb1, Nfkb2,
Nfkbia, Nfkbid, Nhej1, Nlrc5, Nlrp10, Nme2, Nod2, Nos2, Notch1, Npc2, Npy1r, Nr3c1, Nrp1, Nsmaf, Ntan1, Nup210, Nup98, Orai1, Orai2, Panx1, Parl, Pawr, Pcgf2, Pdcd1, Pdcd1lg2,
Pdia6, Pdlim2, Perp, Pfdn1, Pgap3, Pik3cg, Pim2, Pip4k2c, Pirb, Pknox1, Pla2g2d, Plau, Plec, Plxna1, Pnliprp2, Pnp, Pole3, Pou2af1, Ppia, Ppm1d, Ppp1r18, Ppp3ca, Ppp3cb, Prf1, Prkce,
Prkch, Prkcq, Prkd2, Prkdc, Psmb10, Psmb11, Psme2, Pstpip1, Ptger4, Ptpn13, Ptpn22, Ptpn6, Ptpn9, Ptprc, Ptprcap, Ptx3, Pvrig, Rab13, Rab27a, Rabggta, Rac2, Rad50, Rag2, Rap1a, Rap1gds1,
Rasgrp1, Rassf5, Rc3h1, Rcan1, Rel, Rela, Relb, Relt, Retnla, Retnlb, Rgcc, Rgs16, Rgs2, Rhog, Rhoh, Ripk1, Ripk2, Rnasel, Rnf128, Rnf20, Rnf8, Rorc, Rpl22, Rps27l, Rras2,
Runx1, Rxra, Sac3d1, Samsn1, Sash3, Satb1, Sele, Selenok, Sell, Selp, Sema3a, Sema4a, Serpina3g, Serpinb9, Sesn1, Sgpl1, Sh2d1a, Sh2d2a, Siglech, Sit1, Skap1, Skil, Slamf1, Slamf6, Slc1a5,
Slc33a1, Slfn2, Smad3, Snrnp40, Socs1, Socs4, Sox13, Sphk2, Spn, Spns2, Spta1, St14, St3gal2, St8sia1, Stat1, Stat3, Stat4, Stat5a, Stat5b, Stat6, Stk10, Stk17b, Stk38, Stk4, Stub1,
Stx11, Sucnr1, Suv39h1, Tagln2, Tap1, Tap2, Tapbp, Tarm1, Tax1bp1, Tbc1d10c, Tbx21, Tcf4, Tcf7, Terc, Tespa1, Tgm2, Themis, Ticam1, Tigit, Tle4, Tlr3, Tlr4, Tlr9, Tmem109, Tnf,
Tnfaip8l2, Tnfrsf13c, Tnfrsf14, Tnfrsf18, Tnfrsf1b, Tnfrsf21, Tnfrsf25, Tnfrsf4, Tnfrsf9, Tnfsf13, Tnfsf13b, Tnfsf14, Tnfsf4, Tnfsf9, Tnk2, Tox, Tpp2, Traf1, Traf2, Traf3, Traf5, Trex1, Trim21, Trim27, Trim30a,
Trip10, Trp53, Trp53bp2, Trp73, Tslp, Tspan32, Tusc2, Twsg1, Txnip, Tyk2, Tyrobp, Ube2n, Unc13d, Urah, Usp15, Usp4, Vav1, Vsir, Was, Wipf1, Xcl1, Xcr1, Zap70, Zbtb32, Zbtb46,
Zbtb7b, Zc3h12d, Zdhhc2, Zfp574

Gene set: MP_ABNORMAL_T_CELL_PHYSIOLOGY
any functional anomaly of lymphocytes that are responsible for cell-mediated immunity and immune system regulation
Exact source: MP:0002444
